Organism: Rattus norvegicus
Source: MSigDB C2, Enrichment Map gene sets
Note: members projected from human orthologs

Genes (11):
- Ace (angiotensin I converting enzyme)
- Ace2 (angiotensin converting enzyme 2)
- Agt (angiotensinogen)
- Agtr1a (angiotensin II receptor, type 1a)
- Agtr2 (angiotensin II receptor, type 2)
- Cma1 (chymase 1)
- Col4a1 (collagen type IV alpha 1 chain)
- Col4a2 (collagen type IV alpha 2 chain)
- Col4a3 (collagen type IV alpha 3 chain)
- Col4a5 (collagen type IV alpha 5 chain)
- Ren (renin)

Pathway: BIOCARTA_ACE2_PATHWAY
